Organism: Homo sapiens
Source: LncTarD

Negatively regulated targets (1):
- BCL2 (BCL2 apoptosis regulator): Acute myeloid leukemia, cell growth(-); PMID 30959078

Regulator (lncRNA or gene): H22954 (macrophage interferon regulatory lncRNA)
